# adult walking behavior

Organism: Bos taurus
Source: Gene Ontology annotations
Aspect: biological process
Evidence codes: IEA electronic annotation; ISA sequence alignment

The behavior of an adult relating to the progression of that organism along the ground by the process of lifting and setting down each leg.

Genes annotated directly (2):
- KCNMA1 (potassium calcium-activated channel subfamily M alpha 1): involved in, ISA PMID:8973172
- ARRB2 (arrestin beta 2): involved in, IEA

Identifier: GO:0007628
Synonyms: adult walking behaviour
Parent terms: is a adult locomotory behavior; is a walking behavior
